# methenyltetrahydrofolate cyclohydrolase activity (GO:0004477)

Organism: Mus musculus
Source: miEAA, GO Annotations indirect mature

microRNAs (4):
- mmu-miR-129-5p
- mmu-miR-335-3p
- mmu-miR-5101
- mmu-miR-669b-5p
